Organism: Homo sapiens
Source: Harmonizome dataset HMDB Metabolites of Enzymes
Set type: metabolite
Association: protein-metabolite associations by manual literature curation
Measurement: association by literature curation

Genes (34):
APOA1, APOA4, APOA5, APOB, APOC3, APOE, CD36, CEL, CES1, CETP, CPT1A, CPT1B, CPT2, DGAT1, DGAT2, LIPA, LIPC, LIPE, LIPF, LIPG, LPL, MGLL, MOGAT1, MOGAT2, MOGAT3,
MTTP, P4HB, PLB1, PNLIP, PNLIPRP1, PNLIPRP2, PNPLA3, PNPLA4, SLC27A1

Set: TG(20:5(5Z,8Z,11Z,14Z,17Z)/24:1(15Z)/22:5(7Z,10Z,13Z,16Z,19Z))
Link: http://www.hmdb.ca/metabolites/HMDB55742
